# glycosphingolipid biosynthetic process

Organism: Candida tropicalis MYA-3404
Source: Gene Ontology annotations
Aspect: biological process
Evidence codes: IEA electronic annotation

The chemical reactions and pathways resulting in the formation of a glycosphingolipid, a compound composed of a ceramide backbone covalently linked to at least one carbohydrate moiety.

Genes annotated directly (3):
- BMT6 (Bmt6p): acts upstream of or within, IEA
- LAC1 (Lac1p): acts upstream of or within, IEA
- BMT5 (Bmt5p): acts upstream of or within, IEA

Further genes annotated to more specific terms (3):
HSX11, MTS1, SLD1

Identifier: GO:0006688
Synonyms: glycosphingolipid anabolism; glycosphingolipid biosynthesis; glycosphingolipid formation; glycosphingolipid synthesis; glycosylceramide biosynthetic process
Parent terms: is a glycosphingolipid metabolic process; is a glycolipid biosynthetic process; is a sphingolipid biosynthetic process
Child terms with annotated genes: glucosylceramide biosynthetic process (3)
